Organism: Macaca mulatta
Source: Gene Ontology annotations
Aspect: biological process
Evidence codes: IEA electronic annotation

Genes annotated directly (1):
- TERF1 (telomeric repeat binding factor 1): involved in, IEA

GO term: negative regulation of establishment of RNA localization to telomere
Any process that stops, prevents or reduces the frequency, rate or extent of establishment of RNA localization to telomere.
Identifier: GO:1904911
Synonyms: down regulation of establishment of RNA localisation to telomere; down regulation of establishment of RNA localization to telomere; down-regulation of establishment of RNA localisation to telomere; down-regulation of establishment of RNA localization to telomere; downregulation of establishment of RNA localisation to telomere; downregulation of establishment of RNA localization to telomere
Parent terms: is a negative regulation of biological process; is a regulation of establishment of RNA localization to telomere
Regulates: negatively regulates establishment of RNA localization to telomere
